# renal vesicle progenitor cell differentiation

Organism: Homo sapiens
Source: Harmonizome dataset GO Biological Process Annotations 2025
Set type: biological process
Association: gene-biological process associations from curated gene annotations
Measurement: association by literature curation

The process in which relatively unspecialized cells acquire specialized structural and/or functional features that characterize the renal vesicle progenitor cells of the kidney as it progresses from its formation to the mature state. A renal vesicle progenitor cell is a cell that will give rise to terminally differentiated cells of the renal vesicle without self-renewing. (Gene Ontology, GO_0072184)

Genes (1):
- OSR1 (odd-skipped related transcription factor 1)

Link: http://amigo.geneontology.org/amigo/term/GO:0072184
